Organism: Mus musculus
Source: Gene Ontology annotations
Aspect: biological process
Evidence codes: IMP mutant phenotype; ISO sequence orthology

Genes annotated directly (3):
- Bicd1 (BICD cargo adaptor 1): involved in, ISO
- Mreg (melanoregulin): involved in, IMP PMID:30174147
- Bicd2 (BICD cargo adaptor 2): involved in, IMP PMID:12447383

Further genes annotated to more specific terms (1):
Kifc1

GO term: minus-end-directed organelle transport along microtubule
The directed movement of an organelle towards the minus end of a microtubule, mediated by motor proteins. This process begins with the attachment of an organelle to a microtubule, and ends when the organelle reaches its final destination.
Identifier: GO:0072385
Synonyms: microtubule minus-end-directed organelle localization
Parent terms: is a organelle transport along microtubule
Child terms with annotated genes: minus-end-directed vesicle transport along microtubule (1)
